embryonic digestive tract morphogenesis (GO:0048557)
Rattus norvegicus, miEAA, GO Annotations indirect mature

microRNAs (2):
- rno-miR-1-3p
- rno-miR-34a-3p
